Disease: nemaline myopathy 5A
Species: Rattus norvegicus
Database: Alliance of Genome Resources disease annotations
Description: A nemaline myopathy that has material basis in autosomal recessive inheritance of a homozygous mutation in the TNNT1 gene on chromosome 19q13, with infantile onset.
Identifier: DOID:0110936
Synonyms: Amish nemaline myopathy; ANM; NEM5; nemaline myopathy 5, Amish type; nemaline myopathy, Amish type; nemaline myopathy, caused by mutation in the troponin t1 gene
Parent terms: is a autosomal recessive disease; is a nemaline myopathy 5
Evidence codes: IEA electronic annotation

Associated genes (1):
- Tnnt1 (troponin T1, slow skeletal type): implicated via orthology, IEA based on TNNT1 (Hsa), Tnnt1 (Mmu)
